Organism: Xenopus laevis
Source: Gene Ontology annotations
Aspect: biological process
Evidence codes: IEA electronic annotation; ISS sequence or structural similarity

Genes annotated directly (1):
- tp53bp1.L (tumor protein p53 binding protein 1 L homeolog): acts upstream of or within, IEA

Genes annotated directly: acts upstream of or within, ISS (4):
- hmces.L (5-hydroxymethylcytosine binding, ES cell specific L homeolog)
- kmt5b.L (lysine methyltransferase 5B L homeolog)
- kmt5b.S (lysine methyltransferase 5B S homeolog)
- kmt5c.L (lysine (K)-specific methyltransferase 5C L homeolog)

GO term: positive regulation of isotype switching
Any process that activates or increases the frequency, rate or extent of isotype switching.
Identifier: GO:0045830
Synonyms: positive regulation of class switch recombination; positive regulation of class switching; positive regulation of isotype switch recombination; up regulation of isotype switching; up-regulation of isotype switching; upregulation of isotype switching
Parent terms: is a positive regulation of immunoglobulin production; is a positive regulation of immunoglobulin mediated immune response; is a regulation of isotype switching; is a positive regulation of DNA recombination; is a positive regulation of B cell activation; is a positive regulation of developmental process
Regulates: positively regulates isotype switching
